NONMMUG020388
Mus musculus, miEAA, NPInter mature

microRNAs (3):
- mmu-miR-335-5p
- mmu-miR-6410
- mmu-miR-6921-5p
